GO term: histone deacetylase binding
Species: Schizosaccharomyces pombe
Database: Gene Ontology annotations
Description: Binding to histone deacetylase.
Identifier: GO:0042826
Parent terms: is a enzyme binding
Aspect: molecular function
Evidence codes: IBA biological aspect of ancestor

Genes annotated directly (2):
- dep1 (Rpd3L histone deacetylase complex subunit, Sds3-like family protein Dep1): enables, IBA
- sds3 (Clr6 and Rpd3L histone deacetylase complex subunit Sds3): enables, IBA
